# negative regulation of ERK1 and ERK2 cascade

Organism: Rattus norvegicus
Source: Gene Ontology annotations
Aspect: biological process
Evidence codes: IBA biological aspect of ancestor; IDA direct assay; IEA electronic annotation; IMP mutant phenotype; ISO sequence orthology; ISS sequence or structural similarity

Any process that stops, prevents, or reduces the frequency, rate or extent of signal transduction mediated by the ERK1 and ERK2 cascade.

Genes annotated directly (29):
- Cav1 (caveolin 1): involved in, IDA PMID:20172952
- Cryba1 (crystallin, beta A1): involved in, IMP PMID:21993393
- Csk (C-terminal Src kinase): involved in, IDA PMID:9325302
- Mir106a (microRNA 106a): involved in, IMP PMID:29536180
- Dusp6 (dual specificity phosphatase 6): involved in, IDA PMID:8626780; IBA; IEA; ISO
- Chrna9 (cholinergic receptor nicotinic alpha 9 subunit): involved in, IMP PMID:20505147; IEA
- Errfi1 (ERBB receptor feedback inhibitor 1): involved in, IDA PMID:19204184
- Spry4 (sprouty RTK signaling antagonist 4): involved in, IBA
- Gstp1 (glutathione S-transferase pi 1): involved in, ISS; IEA; ISO
- Ptpn2 (protein tyrosine phosphatase, non-receptor type 2): involved in, ISS; IBA; ISO
- Chrna7 (cholinergic receptor nicotinic alpha 7 subunit): involved in, IMP PMID:20505147
- Arrb1 (arrestin, beta 1): involved in, IMP PMID:19254952
- Rgs14 (regulator of G-protein signaling 14): involved in, IDA PMID:19878719
- Mir17 (microRNA 17): involved in, IMP PMID:29536180
- Spry1 (sprouty RTK signaling antagonist 1): acts upstream of or within, ISO | involved in, IBA; ISO
- Spry2 (sprouty RTK signaling antagonist 2): acts upstream of or within, ISO | involved in, ISO
- Flcn (folliculin): acts upstream of or within, ISO | involved in, ISS
- Dusp7 (dual specificity phosphatase 7): involved in, IBA
- Eif3a (eukaryotic translation initiation factor 3, subunit A): involved in, IMP PMID:22025682
- Spry3 (sprouty RTK signaling antagonist 3): involved in, IBA; ISO
- Dusp9 (dual specificity phosphatase 9): involved in, IBA
- Sirt3 (sirtuin 3): involved in, IMP PMID:23397292
- Spred2 (sprouty-related, EVH1 domain containing 2): involved in, ISS; IBA; IEA; ISO
- Ptpn1 (protein tyrosine phosphatase, non-receptor type 1): involved in, IBA; IEA; ISO
- Chrna10 (cholinergic receptor nicotinic alpha 10 subunit): involved in, IMP PMID:20505147; IEA
- Ace2 (angiotensin converting enzyme 2): involved in, IMP PMID:20703229
- Dusp1 (dual specificity phosphatase 1): involved in, IMP PMID:17437549
- Dab2 (DAB adaptor protein 2): involved in, IDA PMID:12473651
- Klf4 (KLF transcription factor 4): involved in, IMP PMID:19531492

Genes annotated directly: involved in, ISO (30):
Adipoq, Dlg1, Dusp3, Ezr, Gbp1, Gper1, Itgb1bp1, Lmo1, Lmo3, Mir185, Mir21, Mir221, Mir322, Mir322-2, Mir503, Mir503-2, Nherf1, Nlrp6, Phb1, Pin1, Psca, Ptprc, Ptprr, Rps6ka6, Sema6a,
Sirpa, Tlr4, Tnip1, Wnk2, Xbp1

Genes annotated directly: acts upstream of or within, ISO (13):
Abl1, Ankrd26, C1ql4, Btn2a2, Ndrg2, Dynlt1, Lif, Nlrp12, Igf1, Tbc1d10c, Vrk3, Tlr9, Dmd

Genes annotated directly: involved in, ISS; ISO (6):
Dusp29, Cnksr3, Synj2bp, Lyn, Dusp4, Dab2ip

Genes annotated directly: involved in, IEA; ISO (12):
- Atf3 (activating transcription factor 3)
- Dusp10 (dual specificity phosphatase 10)
- Dusp26 (dual specificity phosphatase 26)
- Emilin1 (elastin microfibril interfacer 1)
- Epha4 (Eph receptor A4)
- Ephb2 (Eph receptor B2)
- Fbln1 (fibulin 1)
- Miso1 (mitochondrial inner membrane subdomain organizer 1)
- Ranbp9 (RAN binding protein 9)
- Smad4 (SMAD family member 4)
- Spred1 (sprouty-related, EVH1 domain containing 1)
- Spred3 (sprouty-related, EVH1 domain containing 3)

Genes annotated directly: acts upstream of, ISO (4):
Mir205, Mir138-2, Mir138-1, Mir200c

Identifier: GO:0070373
Synonyms: down regulation of ERK1 and ERK2 cascade; down-regulation of ERK1 and ERK2 cascade; downregulation of ERK1 and ERK2 cascade; negative regulation of ERK1 and ERK2 signaling pathway; negative regulation of ERK1 and ERK2 signalling pathway; negative regulation of ERK1/2 cascade
Parent terms: is a negative regulation of MAPK cascade; is a regulation of ERK1 and ERK2 cascade
Regulates: negatively regulates ERK1 and ERK2 cascade
